Organism: Nakaseomyces glabratus CBS 138
Source: Gene Ontology annotations
Aspect: molecular function
Evidence codes: IEA electronic annotation

Genes annotated directly (3):
- CAGL0K12958g: enables, IEA
- ERG24 (delta(14)-sterol reductase): enables, IEA
- ERG4 (delta(24(24(1)))-sterol reductase): enables, IEA

Further genes annotated to more specific terms (1):
- CAGL0D00528g

GO term: oxidoreductase activity, acting on the CH-CH group of donors, NAD or NADP as acceptor
Catalysis of an oxidation-reduction (redox) reaction in which a CH-CH group acts as a hydrogen or electron donor and reduces NAD or NADP.
Identifier: GO:0016628
Parent terms: is a oxidoreductase activity, acting on the CH-CH group of donors
Child terms with annotated genes: enoyl-[acyl-carrier-protein] reductase [NAD(P)H] activity (1)
